Organism: Homo sapiens
Source: Harmonizome dataset GO Biological Process Annotations
Set type: biological process
Association: gene-biological process associations from curated gene annotations
Measurement: association by literature curation

Genes (15):
ADAMTS3, B4GALT7, COL3A1, COL5A1, CST3, FKBP1A, GSN, HSP90AB1, ILK, MFAP4, MFAP5, RIPK1, RIPK3, SNCA, TNXB

Gene set: fibril organization
A process that is carried out at the cellular level which results in the assembly, arrangement of constituent parts, or disassembly of fibrils, insoluble fibrous aggregates consisting of polysaccharides and/or proteins. (Gene Ontology, GO_0097435)
Link: http://amigo.geneontology.org/amigo/term/GO:0097435
